Gaucher's disease type II
Mus musculus, Rat Genome Database disease ontology annotations

A Gaucher's disease characterized by rapid neurologic deterioration with cranial nerve and extrapyramidal tract involvement that has material basis in homozygous or compound heterozygous mutation in the GBA1 gene on chromosome 1q22.

Identifier: DOID:0110958
Synonyms: acute cerebral Gaucher disease; acute neuronopathic Gaucher disease; Gaucher disease, acute neuronopathic type; Gaucher disease type 2; Gaucher disease, type II; GD2
Parent terms: is a Gaucher's disease
Evidence codes: IAGP association of genotype and phenotype; ISO sequence orthology

Genes annotated directly (2):
- Prx (periaxin): ISO from ClinVar PMID:11133365
- Gba1 (glucosylceramidase beta 1): IAGP from MouseDO; ISO from ClinVar PMID:10079102 | susceptibility, ISO from OMIM
